# LBX2 (ladybird homeobox 2)

Organism: Homo sapiens
Source: ChEA3 tissue library, ovary
Content: genes co-expressed with the factor in samples of this tissue

Co-expressed genes (300):
ZNF628, TLX2, MLC1, PTGER1, CTD-2547E10.3, LRFN3, PLEKHF1, RNF224, PFKL, CYP26C1, EPS8L2, KCNJ9, ORAI1, DSPP, NOSIP, TCHH, RP11-803A13.1, MYPOP, RP11-405F3.2, ALG12, UNC93B7, LRRC71, AC018892.9, TMEM150B, PALM3,
LCNL1, PRDM16, RP11-537H15.4, SLC2A6, RP11-536C10.21, UCK1, FLG, GTPBP6, DGKZ, LTC4S, MPP3, LCE1E, CRIPAK, IRAK1, CEL, FBXW5, ANP32CP, SLC6A8, CCNO, MADCAM1, ZSWIM4, PRDM15, KRTAP10-4, WDR18, TMEM86B,
POU3F3, SNPH, C1orf159, ABHD17AP4, ZNF513, SIX5, RBBP8NL, LCN8, TMEM175, COL6A2, SNX21, SLC34A3, TUBGCP2, ARFRP1, ZNF316, TAS1R1, AQP12B, TRMT61A, MUC5B, SYNGR1, EIF3FP1, ABHD16B, SLC19A1, GPR146, RP11-178C3.7,
BRME1, RP11-262H14.5, RAMP1, HSPBP1, ZSWIM9, MOB2, TCF15, RNF126, ZNHIT2, RP11-578F21.2, NCDN, MED26, PIEZO1, HIC2, FANCA, RUNX3, ESPN, PFKP, CCDC74B, PRR7, NEURL2, TMEM201, FRG2JP, COL6A1, SH3GL1,
OR10B1P, TPO, LMX1B, SLC25A47P1, NTF6A, MC1R, NTF4, PLXNA1, FZD10, GLI4, BCL2L1, TSLIG3A, H4C14, VPS9D1, CD276, DDX11, PNKP, PLEKHG5, RFX1, LRFN4, HSD17B1P1, SLC66A1, ACTL10, RP5-1100E15.4, SLC10A3,
RP11-475E11.9, KLHL17, RP11-147L13.7, FSCN2, SUSD2, RPS6KA4, RP11-21G15.1, OVOL3, CLIP3, LCN10, MATN4, PEX10, TSPEAR, PNMA6A, RP11-31H15.2, TMEM79, DGCR6, POLD1, TAB1, PHRF1, CICP1, ADRM1, IKBKG, RTEL1-TNFRSF6B, MGRN1,
KCNT1, ITGB4, EFEMP2, LHB, INPP5E, OSBPL7, SLC35H1, NCKIPSD, U2AF2, RIPOR3, RRP1, FOXJ2, XXCOS-LUCA11.5, ALOX12B, ADGRL1, OXLD1, ADRA2C, TMEM250, CACNA2D2, GMPPB, RILPL1, SLX9, PABPC1L, ZNF71, CHMP1A,
ADCK5, PTGES2, CTB-60B18.22, TMEM198, LAMA5, ACTG1P3, SYDE1, ATAD3A, ZNF668, SCRN2, SECTM1, VWCE, TSSC4, MAP1S, CACNB1, AGPAT2, CSNK1G2, ZIC1, NDOR1, MXD3, H2AX, BCAR1, DDX12P, CHFR, MAD1L1,
AC015922.5, ARFGAP1, ZNF568, SNAI3, RP11-210L7.1, AKT1, QTRT1, CUX2, HMGN1P16, HGS, STX10, RP11-123G9.1, PLEKHN1, PWWP2B, JAG2, TMEM259, ACOT8, MTND2P28, CPLANE2, SLC26A1, KCNJ12, LRRC14, NUDT14, POMGNT2, ATN1,
INTS1, TNFRSF25, CLDN3, DNAJC5, IFRD2, RPS5P3, CTC-428G20.1, MEX3D, NCLN, DVL1, CEP131, ULK1, TSPAN4, H4C16, ZNF768, DGKQ, MRI1, LIMS2, NOXA1, DMWD, DCAF15, SLC39A13, RP11-512F24.1, LFNG, DPM3,
SH3TC1, LRP3, DAPK3, NTMT1, ASB6, PCDHA12, PRM3, FZD8, TRMT1, ABCD1, FIZ1, NPDC1, PML, P2RY2, MGAT3, GATD3, CHERP, NELFB, ZMIZ2, FLYWCH1, RABL6, EMC10, CHPF, B4GALNT4, ANO7,
SF3A2, MTG1, DDX54, MTCYBP18, EPN1, NANOS3, CPLX1, AMDHD2, DIPK1C, LMLN, DENND4B, FAM174C, DHRS4, C19orf25, ZNF787, BRF1, GPR17, NCOR2, ZSCAN25, GGT1, SCRIB, SSNA1, ASPSCR1, MTA1, RECQL4
